Set: pericardium
Species: Danio rerio
Database: FishEnrichr library Phenotype GeneRIF Predicted zscore
Set type: genes predicted for the term from their co-expression with genes already linked to it

Genes (73):
- slit3 (slit homolog 3 (Drosophila))
- itgb1a (integrin subunit beta 1a)
- cavin1b (caveolae associated protein 1b)
- mmp14b (matrix metallopeptidase 14b (membrane-inserted))
- mmp14a (matrix metallopeptidase 14a (membrane-inserted))
- krt8 (keratin 8)
- jag1b (jagged canonical Notch ligand 1b)
- tmem88a (transmembrane protein 88 a)
- ccdc80 (coiled-coil domain containing 80)
- pak2a (p21 protein (Cdc42/Rac)-activated kinase 2a)
- piezo1 (piezo type mechanosensitive ion channel component 1 (Er blood group))
- col1a1b (collagen, type I, alpha 1b)
- kdr (kinase insert domain receptor (a type III receptor tyrosine kinase))
- plod1a (procollagen-lysine, 2-oxoglutarate 5-dioxygenase 1a)
- msrb3 (methionine sulfoxide reductase B3)
- cav3 (caveolin 3)
- sparc (secreted protein, acidic, cysteine-rich (osteonectin))
- ntn5 (netrin 5)
- ehd1b (EH domain containing 1b)
- clint1a (clathrin interactor 1a)
- notch2 (notch receptor 2)
- tgfb3 (transforming growth factor, beta 3)
- jupa (junction plakoglobin a)
- cd2ap (CD2 associated protein)
- anxa3a (annexin A3a)
- tnfrsf1a (tumor necrosis factor receptor superfamily, member 1a)
- twist3 (twist3)
- tp63 (tumor protein p63)
- hoxc9a (homeobox C9a)
- cdh5 (cadherin 5)
- mmp2 (matrix metallopeptidase 2)
- il6st (interleukin 6 cytokine family signal transduce)
- cnn2 (calponin 2)
- ism1 (isthmin 1)
- stac3 (SH3 and cysteine rich domain 3)
- heg1 (heart development protein with EGF like domains 1)
- flt1 (fms related receptor tyrosine kinase 1)
- ccl25b (C-C motif chemokine ligand 25b)
- creb3l2 (cAMP responsive element binding protein 3 like 2)
- col18a1a (collagen type XVIII alpha 1 chain a)
- itgav (integrin subunit alpha V)
- ppp2r3a (protein phosphatase 2, regulatory subunit B'', alpha)
- dusp6 (dual specificity phosphatase 6)
- trpv4 (transient receptor potential cation channel, subfamily V, member 4)
- sele (selectin E)
- gpib (glucose-6-phosphate isomerase b)
- tfap2c (transcription factor AP-2 gamma (activating enhancer binding protein 2 gamma))
- ltbp3 (latent transforming growth factor beta binding protein 3)
- vclb (vinculin b)
- tie1 (tyrosine kinase with immunoglobulin-like and EGF-like domains 1)
- aqp3a (aquaporin 3a)
- lum (lumican)
- bmp10 (bone morphogenetic protein 10)
- cfl1l (cofilin 1 (non-muscle), like)
- rhoua (ras homolog family member Ua)
- myo1cb (myosin Ic, paralog b)
- aqp8a.1 (aquaporin 8a, tandem duplicate 1)
- spns2 (SPNS lysolipid transporter 2, sphingosine-1-phosphate)
- gna12a (G protein subunit alpha 12a)
- jam3b (junctional adhesion molecule 3b)
- itga6b (integrin subunit alpha 6b)
- angptl2b (angiopoietin like 2b)
- kdrl (kinase insert domain receptor like)
- klf2b (KLF transcription factor 2b)
- net1 (neuroepithelial cell transforming 1)
- mef2ca (myocyte enhancer factor 2ca)
- vgll4b (vestigial-like family member 4b)
- igf2b (insulin like growth factor 2b)
- notch1b (notch receptor 1b)
- itgb3a (integrin subunit beta 3a)
- slc26a2 (solute carrier family 26 member 2)
- srgap2 (SLIT-ROBO Rho GTPase activating protein 2)
- lama5 (laminin subunit alpha 5)
